Organism: Homo sapiens
Source: DisGeNET, curated associations
Class: Disease or Syndrome

Associated genes (23):
- DNMT3B (DNA methyltransferase 3 beta): score 0.45; CTD; 1 papers
- ATM (ATM serine/threonine kinase): score 0.42; GENOMICS_ENGLAND; 1 papers
- CD3E (CD3 epsilon subunit of T-cell receptor complex): score 0.41; CTD; 1 papers
- FCN3 (ficolin 3): score 0.40; CTD; 1 papers
- EPG5 (ectopic P-granules 5 autophagy tethering factor): score 0.40; CTD; 1 papers
- CD36 (CD36 molecule (CD36 blood group)): score 0.33; CTD; 1 papers
- ZAP70 (zeta chain of T cell receptor associated protein kinase 70): score 0.31; CTD; 1 papers
- BLM (BLM RecQ like helicase): score 0.30; GENOMICS_ENGLAND; 1 papers
- C1QB (complement C1q B chain): score 0.30; CTD; 1 papers
- C3 (complement C3): score 0.30; CTD; 1 papers
- C4A (complement C4A (Chido/Rodgers blood group)): score 0.30; CTD; 1 papers
- C5 (complement C5): score 0.30; CTD; 1 papers
- C8A (complement C8 alpha chain): score 0.30; CTD; 1 papers
- C8B (complement C8 beta chain): score 0.30; CTD; 1 papers
- C9 (complement C9): score 0.30; CTD; 2 papers
- CACNA1C (calcium voltage-gated channel subunit alpha1 C): score 0.30; CTD; 1 papers
- CFD (complement factor D): score 0.30; CTD; 2 papers
- CFH (complement factor H): score 0.30; CTD; 1 papers
- LEPR (leptin receptor): score 0.30; CTD; 1 papers
- RASGRP1 (RAS guanyl releasing protein 1): score 0.30; GENOMICS_ENGLAND; 1 papers
- NBAS (NBAS subunit of NRZ tethering complex): score 0.30; GENOMICS_ENGLAND; 1 papers
- CHD7 (chromodomain helicase DNA binding protein 7): score 0.30; GENOMICS_ENGLAND; 1 papers
- MYSM1 (Myb like, SWIRM and MPN domains 1): score 0.30; GENOMICS_ENGLAND; 1 papers

Disease: Immunologic Deficiency Syndromes
UMLS: C0021051
